Stromal cells, Eye
Mus musculus, singleCellBase

Papers: Single-cell profiling reveals an endothelium-mediated immunomodulatory pathway in the eye choroid
Tissue: Eye

Markers, PMID 32196081 (3):
Pdgfrb, Col1a1, Pdgfra
